RAPGEF3
Homo sapiens, Enrichr library Enrichr Submissions TF-Gene Coocurrence

Set type: genes that most often occur with a transcription factor in gene lists submitted by users
Resource: http://amp.pharm.mssm.edu/Enrichr

Genes (299):
CSTB, CAV2, GPRC5B, PTGS1, PTPRB, SOCS2, SLC2A3, SLC48A1, ANXA2, MAFF, KLF4, AKAP12, PIK3R1, UNC5B, DAB2IP, COL18A1, COL4A1, NDRG2, PIGU, SOX4, HOOK2, ENG, CAV1, PLPP3, PLAU,
HMOX1, NFKBIA, LGALS3BP, LIMS2, SORBS3, ZFP36, DPYSL2, EMP1, NID1, TGM2, RGS2, IGFBP3, AXL, NOTCH1, CSRP1, ADM, COL16A1, PRG2, LTBP4, ROBO4, PRXL2A, MRTFA, TNS3, CD44, CITED2,
SMIM29, EGR1, PTP4A3, CLU, SMAD7, NEDD9, CCND2, HSPB1, PMEPA1, GAS6, CHST15, CRYAB, IL1R1, CAVIN2, SOX9, VWF, IGFBP6, SPRY1, MME, GADD45A, ADGRG1, EGFR, AHNAK, PXDN, C3,
PPP1R15A, TGFBR2, SERPINE1, JUN, CDKN1C, DUSP6, PKN1, SDC4, FOS, SYNPO, ATP1A2, PLXND1, VDR, NR4A1, RGCC, MFGE8, LMNA, EDNRB, HOOK1, CAVIN1, CYP1B1, LPL, RGS3, IGFBP5, GADD45G,
TNFAIP2, CCND1, JUP, ACTA2, IGFBP7, CDC42EP1, IFITM3, ERRFI1, BHLHE40, GDF15, TRIB1, PDZD2, ITGB4, JUNB, EFNA1, THBS1, ENPP2, ITM2C, ANK1, VEGFA, ESAM, RHOB, DBP, ZCCHC24, VSIG2,
TINAGL1, LAMA5, PHGDH, PLAT, JAM2, TSC22D3, ATP2B4, LRP1, GJA1, BCL2, SPHK1, IGFBP4, FLT1, F3, DDR2, SPP1, ANXA1, GSN, MYC, LRIG1, STC2, PRKCSH, NDRG1, ANGPTL4, PIK3IP1,
DDIT4, NUPR1, SPARC, MYOF, FADS1, MCAM, BTG2, SPRY4, EPHX1, CCN2, HECA, CHD6, CCN1, ITGB5, ASS1, FGFR1, COL4A2, HBEGF, TGFBI, ID1, PRNP, AMOTL2, SLC1A3, HTRA1, CD82,
LFNG, TIMP3, CARD10, PLK2, VIM, COL1A1, RAP1GAP, THBD, DUSP1, DUSP5, MERTK, PTGER4, PODXL, GADD45B, PFKFB3, ABLIM1, APOE, LGALS1, EGR2, DOCK9, CELSR1, TGFB2, ABCA1, COL5A1, SERPINB8,
PCDHB16, HHAT, S100A10, EPHA2, POLR1G, PDE2A, CXCL10, LGALS3, HDAC7, CXCL12, TPM1, FADS3, FHL1, EGFL7, ICAM1, FN1, ZFP36L1, FGFR2, TNC, AQP1, PHLDB1, CTDSP2, LIF, S100A6, NES,
SGK1, MLF2, ETS1, S1PR1, IL6ST, ATF3, SERPINE2, LRRC32, PRSS23, ADAMTS1, FLNC, PDPK1, PDGFRB, PDGFB, TXNIP, CEBPB, MT2A, LAMB2, FANCA, FOXO1, PDK4, SMAD3, ITGA3, SORBS1, GPX3,
NRP1, ARRB1, CSF1, NCOA3, PEAR1, PHLDA1, TNS2, ZBTB16, KLF6, TNS1, ADRB2, ETS2, DLC1, TGFBR3, MYLK, CCL2, PLTP, ANXA3, EHD2, CA2, SOCS3, JDP2, CRIM1, AURKB, MGLL,
IRF1, KLF9, CD9, CORO2B, DNPEP, CDKN1A, FOSL2, ID3, DHRS3, PLEC, EPAS1, KLF2, TRAF3, SELENOP, DUSP4, SERPINF1, LPAR1, CRIP2, ITGA6, HSPG2, SLC2A1, IER3, TIMP2, MMP2
